Organism: Bos taurus
Source: Gene Ontology annotations
Aspect: biological process
Evidence codes: IBA biological aspect of ancestor; ISS sequence or structural similarity

Genes annotated directly (1):
- SAMHD1 (SAM and HD domain containing deoxynucleoside triphosphate triphosphohydrolase 1): involved in, ISS; IBA

GO term: dGTP catabolic process
The chemical reactions and pathways resulting in the breakdown of dGTP, guanosine triphosphate.
Identifier: GO:0006203
Synonyms: dGTP breakdown; dGTP catabolism; dGTP degradation
Parent terms: is a purine deoxyribonucleotide catabolic process; is a deoxyribonucleoside triphosphate catabolic process; is a purine deoxyribonucleoside triphosphate catabolic process; is a dGTP metabolic process
